# Heart tumor

Organism: Homo sapiens
Source: Enrichr library Rare Diseases GeneRIF ARCHS4 Predictions
Set type: genes associated with a disease
Resource: https://www.ncbi.nlm.nih.gov/gene/about-generif

Genes (200):
ABCC1, ABCD1, ACSL1, ADORA2A, AMPD3, ANAPC2, ANXA11, AP5B1, AP5Z1, APH1A, ARAP1, ARHGAP31, ARHGEF11, ARHGEF2, ATP13A3, B4GALT5, BCL3, C1QC, C5AR1, CCR1, CCR5, CCRL2, CD163, CD4, CD68,
CEBPB, CHMP4B, CHPF2, CHST15, CLCN7, CREG1, CTSB, CTSD, CTSZ, CXCL3, DENND5A, DHX58, DNM2, DRAM1, EFHD2, EHBP1L1, EHD1, EHD4, ELF4, ELL, EMILIN2, EML3, ENG, FBRS, FCGRT,
FLII, FOSL2, FURIN, GAA, GAK, GNAI2, GNS, GPR84, GRAMD1A, GRINA, GRN, HCK, HELZ2, ICAM1, IER3, IFNGR2, IGF2R, IL10RA, IL13RA1, IL1RN, IRAK2, ISY1-RAB43, ITGAX, KDM6B, KHNYN,
KLF13, LACTB, LAMP1, LILRB2, LILRB3, LILRB4, LITAF, LRP10, MAFG, MAFK, MAN2B1, MAP2K3, MAPKAPK2, MCL1, METRNL, MGAT1, MINK1, MMP14, MMP19, MOB3C, MSC, MVP, MYH9, MYO9B, N4BP1,
NCF2, NCOR2, NFKB1, NFKB2, NINJ1, NOTCH2, NUCB1, OGFR, OGFRL1, OSCAR, PACSIN2, PFKFB3, PHRF1, PICALM, PIK3R5, PILRA, PIM3, PLAUR, PLEKHM2, PLEKHO2, PLXND1, PML, PNPLA6, PPARD, PPP1R12C,
PPP1R18, PRKCD, PSAP, PTGS2, PTPN1, RAB35, RAB5C, RAB7B, RAPGEF1, RELB, RIPK1, RNF19B, RXRA, SBNO2, SDF4, SEPTIN9, SIGLEC1, SIGLEC9, SIRPA, SLC15A3, SLC2A6, SLC43A2, SNX9, SOCS3, SOD2,
SPHK1, SPI1, SPSB1, SQOR, SRC, STAB1, STAT6, STK40, STX11, SUPT6H, TAOK2, TBC1D2B, TCIRG1, TEP1, TFE3, TGFB1, TGOLN2, TICAM1, TLN1, TLR2, TLR4, TMBIM1, TMEM127, TMEM259, TMEM63B,
TNFAIP2, TNFRSF14, TNFRSF1A, TNFRSF1B, TNIP1, TOM1, TPCN1, TRAF1, TRAPPC10, TRIM25, TRIP10, TYMP, UNC93B1, UPF1, USF2, USP12, VASP, WDR1, WDR81, ZC3H12A, ZDHHC5, ZNF710, ZNF865, ZNFX1, ZYX
